GO term: regulation of kidney development
Species: Homo sapiens
Database: Gene Ontology annotations
Description: Any process that modulates the rate, frequency or extent of kidney development. Kidney development is the process whose specific outcome is the progression of the kidney over time, from its formation to the mature structure. The kidney is an organ that filters the blood and excretes the end products of body metabolism in the form of urine.
Identifier: GO:0090183
Parent terms: is a regulation of developmental process
Regulates: regulates kidney development
Child terms with annotated genes: regulation of mesonephros development (4); regulation of metanephros development (6); positive regulation of kidney development (9); negative regulation of kidney development (4); regulation of branching involved in ureteric bud morphogenesis (19); regulation of glomerulus development (6)
Aspect: biological process
Evidence codes: IEA electronic annotation

Genes annotated directly (1):
- EZH2 (enhancer of zeste 2 polycomb repressive complex 2 subunit): involved in, IEA

Further genes annotated to more specific terms (30):
- AGTR2 (angiotensin II receptor type 2)
- MYC (MYC proto-oncogene, bHLH transcription factor)
- AGT (angiotensinogen)
- BASP1 (brain abundant membrane attached signal protein 1)
- HOXB7 (homeobox B7)
- GREM1 (gremlin 1, DAN family BMP antagonist)
- TGFB1 (transforming growth factor beta 1)
- MAGED1 (MAGE family member D1)
- NOG (noggin)
- WT1 (WT1 transcription factor)
- ADIPOQ (adiponectin, C1Q and collagen domain containing)
- SIX1 (SIX homeobox 1)
- TACSTD2 (tumor associated calcium signal transducer 2)
- SMO (smoothened, frizzled class receptor)
- FOXD1 (forkhead box D1)
- SIX4 (SIX homeobox 4)
- VEGFA (vascular endothelial growth factor A)
- SIX2 (SIX homeobox 2)
- OSR1 (odd-skipped related transcription factor 1)
- SOX9 (SRY-box transcription factor 9)
- GDNF (glial cell derived neurotrophic factor)
- PPP3CA (protein phosphatase 3 catalytic subunit alpha)
- STAT1 (signal transducer and activator of transcription 1)
- PAX2 (paired box 2)
- RET (ret proto-oncogene)
- SOX8 (SRY-box transcription factor 8)
- BMP4 (bone morphogenetic protein 4)
- LGR4 (leucine rich repeat containing G protein-coupled receptor 4)
- GATA3 (GATA binding protein 3)
- LHX1 (LIM homeobox 1)
